Organism: Mus musculus
Source: CellMarker 2.0
Tissue: Bone marrow
Condition: normal

Marker genes (6):
- Col2a1 (collagen, type II, alpha 1): experiment (PMID 34957577)
- Col10a1 (collagen, type X, alpha 1): experiment (PMID 32286228)
- Acan (aggrecan): experiment (PMID 32286228, 34957577)
- Sox9 (SRY (sex determining region Y)-box 9): experiment (PMID 32286228, 34957577)
- Ihh (Indian hedgehog): experiment (PMID 32286228)
- Pth1r (parathyroid hormone 1 receptor): experiment (PMID 32286228)

Cell type: Chondrocyte, Bone marrow
Cell Ontology: CL:0000138
Papers: Single cell transcriptomics identifies a unique adipose lineage cell population that regulates bone marrow environment. eLife 2020 (PMID 32286228) | Single-cell transcriptomics of LepR-positive skeletal cells reveals heterogeneous stress-dependent stem and progenitor pools. The EMBO journal 2021 (PMID 34957577)
